Organism: Rattus norvegicus
Source: Gene Ontology annotations
Aspect: biological process
Evidence codes: IBA biological aspect of ancestor; IDA direct assay; IEA electronic annotation; ISO sequence orthology; ISS sequence or structural similarity

Genes annotated directly (10):
- Apob (apolipoprotein B): acts upstream of or within, ISO | involved in, IBA
- Apoc2 (apolipoprotein C2): involved in, IDA PMID:4020294
- Apoc3 (apolipoprotein C3): involved in, IDA PMID:4020294
- Cd36 (CD36 molecule): involved in, IBA; ISO
- Cd36l1 (CD36 molecule like 1): involved in, IBA; ISO
- LOC134486712 (platelet glycoprotein 4-like): involved in, IBA; ISO
- Sar1b (secretion associated, Ras related GTPase 1B): involved in, ISS; IEA; ISO
- Unc119 (unc-119 lipid binding chaperone): involved in, ISS; IBA; IEA; ISO
- Unc119b (unc-119 lipid binding chaperone B): involved in, IBA; IEA; ISO
- Vmp1 (vacuole membrane protein 1): involved in, ISS; ISO

Genes annotated directly: acts upstream of or within, ISO (5):
Msr1 Cubn Fabp1 Apobec1 Mttp

Genes annotated directly: involved in, ISO (6):
- Mir301b (microRNA 301b)
- Surf4 (surfeit 4)
- Zdhhc17 (zDHHC palmitoyltransferase 17)
- Mir130b (microRNA 130b)
- Mia3 (MIA SH3 domain ER export factor 3)
- Mia2 (MIA SH3 domain ER export factor 2)

Shown not to apply (1):
- Sar1a (secretion associated, Ras related GTPase 1A): involved in, ISO

GO term: lipoprotein transport
The directed movement of any conjugated, water-soluble protein in which the nonprotein group consists of a lipid or lipids, into, out of or within a cell, or between cells, by means of some agent such as a transporter or pore.
Identifier: GO:0042953
Parent terms: is a protein transport; is a lipoprotein localization
